Transcription factor: ZNF385B (zinc finger protein 385B)
Species: Homo sapiens
Database: ChEA3 tissue library, osteoblast
Content: genes co-expressed with the factor in samples of this tissue

Co-expressed genes (300):
FAABTP, ZNF331, EPB41L2, ABI2, SNRNP48, MTX3, PHF10, SPTAN1, STAC3, PAXBP1, PGAP1, COBL, CEP95, RNF38, METTL14, FBXW2, RBM26, PROSER2, SON, PDZD4, DLG2, TMEM123, RP11-242D8.2, TPR, TMEM170B,
TEX14BP, SLC26A5, TTBK2, PABIR2, ANAPC4, ASB14, RFX7, WNK1, PLCE1, STRCP1, ZNF721, THOC1, ZNF655, GOLGA8A, NKTR, TLL2, FGF7, MFAP5, PLEKHS1, CROT, SREK1, SFPQ, RALGPS1, MID1, RBSN,
DDX17, PEX1, DDX5, MGAT3, MUC20, TMEM229A, FAM76B, SLC4A4, OR2C3, NAALADL2, SESN3, MAPK15, RAPGEFL1, TSSK4, TEAD1, TNS4, NPEPPS, RCAN2, CCDC180, CCDC39, FAM20B, NAB1, NCOA1, SESTD1, DDHD2,
DZIP3, OGA, DCST2, CPNE3, CA3, BMS1P1, AQP3, IFT74, NHLRC2, RIMS4, REV1, SLC35F4, TBC1D29P, TTC9, GPBP1, SLC22A5, MYSM1, JAM3, TMEM245, FMR1, EPHA4, RP11-110I1.5, AHNAK, RBP5, GRAMD2B,
CEP112, GTF2I, VDAC1P8, IFT80, ZNF682, ADCY2, BBS2, LTB4R2, ZMAT3, TSSK3, YLPM1, IGFBP5, PER3, PCDHB13, NF1, GALNT1, SCAF11, ZC3H12B, TSPAN3, DAG1, ZNF704, MATR3, ZNF441, IGF2, FAM13B,
EBF3, CPA1, RAD23B, KRR1, RIPOR2, BMI1, RNPC3, PRKAR1A, THEM5, FBXL17, SRSF11, ZNF559, SCAF8, SERPINI1, ITGBL1, AKR7L, HMGB3P20, SLC30A1, HNRNPH1, TARBP1, RP11-508N22.9, CENPC, FNBP4, RIMS3, HYCC2,
RSKR, PHIP, MUC21, SCGB2B2, ZMAT1, GRIN3A, SPPL2A, BCKDHB, PDIA2, YTHDC2, WDR35, ZNF318, SUN1, RUNX1, TUT4, FHDC1, CYP4X1, MYO6, NEO1, TLR5, CCDC85C, PPM1A, ACSBG2, DIP2A, RSPO2,
FAM199X, FGF14, RPS6KB1, ZKSCAN8, LRP2, BMPR1A, COL14A1, C2CD5, MUSK, KCTD12, UBE2FP3, SAXO6, MDGA1, DRC3, GPLD1, RHPN1, CYP2U1, RBMS1, IQSEC1, ATP11B, OVGP1, AC006509.7, BSN, GGNBP2, ZNF300,
CRYZP1, AHCYL2, MSH5-SAPCD1, DPY19L4, FAM8A1, LTB4R, PAGE5, ARHGAP29, CR2, ZNF354C, LRRC37BP1, NSD3, TMEM178A, RP11-726G1.1, SERAC1, ZDHHC17, ARPC4-TTLL3, INS-IGF2, RCOR3, CRY2, RIMKLB, TBC1D3P5, ADD3, SLC44A2, STX16-NPEPL1,
DIS3L, LGI1, PTPRVP, NPIPB4, MASP2, DENND2C, ZNF667, HSPA8P15, CTD-2666L21.2, PAGE2, ANKHD1, VAMP4, HORMAD1, BMPR2, PNISR, CARF, GAB1, FAM25G, FOLR1, MOB1A, EFCAB7, SPTBN1, RTEL1-TNFRSF6B, SLC25A27, CAV3,
ARHGEF37, ZFP28, RP3-425C14.6, AMACR, SLC23A2, PP2D1, PCDHGB1, RUFY2, PRPH, PCDHB7, ANO2, TBC1D3B, EPB42, TNNT2, XPO1, WWC2, WSCD2, KIAA1143, PAN2, GMNC, B3GAT2, DDAH2, TLCD4, CCDC146, ABCA3,
PRR35, BEND7, DAPK1, KIAA0232, AC068724.1, RP11-266K4.1, ENTPD8, RAET1E, USP25, SLC35G1, RP11-188C12.2, RCHY1, C2orf69, NCBP3, EPX, PARD3B, CTD-3193K9.1, IL1RAP, GPD1, IGKV1OR-2, SLF2, CCDC14, NEB, RBM33, SRRM2
